Reperfusion Injury
Homo sapiens, Harmonizome dataset CTD Gene-Disease Associations

Link: http://ctdbase.org/detail.go?type=disease&acc=MESH:D015427
Set type: disease
Association: gene-disease associations by manual literature curation
Measurement: association by literature curation

Genes (959):
TERT, EIF2A, MAPK9, MAPK8, SOD1, SOD2, IL10, IL1B, AKT1S1, CDKN1A, IL6R, PTGS1, GAST, MPO, AGT, VIM, IL6ST, VEGFD, PTEN, IL1A, CXCL1, RELA, GHRL, GJB1, CCL2,
CCL3, CASP8, ABCB1, CASP3, HGF, WNT3A, EFNA5, CXCL2, CXCL8, PPARA, PPARG, EGR1, XDH, CAT, SLPI, PTGS2, FOS, IL12A, HSPA1A, ALOX5, ETS1, GPX1, MMP9, KDR, JUN,
THBS1, HMOX1, HSPA8, SELE, ITGA5, STAT3, PLAU, PLAT, TNF, CYBB, HSPB1, NOS2, NOS3, HBEGF, EDN1, PLA2G2A, IL6, GPT, CD36, ICAM1, FGF7, FGF2, THY1, SLC9A1, ID3,
CHAT, EGF, BCL2, EFNB2, MAPK3, MAPK1, TGFB1, IFNG, NFKBIA, BAX, NFKB1, TP53, VEGFA, AKT1, FASLG, HIF1A, CASP9, FAS, APP, DDIT3, VCAM1, MMP2, INS, BCL2L1, NCF1,
IL12B, NFE2L2, NGF, FN1, SERPINE1, PARP1, TH, CASP7, MYC, NPPA, LEP, SPP1, CYCS, PRKAA1, NPPB, PRKCA, HSPA5, PPARGC1A, COL1A1, TLR4, ACTA2, NOS1, CCL5, ALB, CYBA,
TFRC, UCP2, TIMP1, RPS6KB1, CCN2, CREB1, REN, XBP1, CYP1A1, GSK3B, XIAP, CTNNB1, ADIPOQ, CAV1, IGF1, ACO2, MAP2K1, AIFM1, BAD, ABCC1, PDGFRB, CCND1, PRKCE, NOX4, SREBF1,
ABCC2, GSR, MAPK14, S100B, ERN1, CRP, CASP12, LPL, GAPDH, EGFR, CASP1, IL4, CLU, SIRT1, BIRC3, CYP3A4, CSF2, ATF3, DUSP1, CALCA, BIRC5, SRC, RAC1, TAC1, SLC2A1,
AGTR1, CDKN1B, CXCL10, JUNB, IL18, FOXO3, IL2, PRKCD, GFAP, ANXA3, NDRG1, HMGCR, PDGFB, BNIP3, MTOR, TNFRSF1A, ATF4, SMAD3, KNG1, FABP4, MMP3, MMP1, IRS1, H2AX, ABCC3,
COL3A1, IL1RN, CEBPA, CDK2, SELP, CYP2E1, HSF1, PCNA, GCLC, COL18A1, CCND2, SP1, FOXO1, NR3C1, EPO, PTK2, POR, TIMP2, CCNB1, SCD, SLC25A20, LIPE, G6PD, CFLAR, RB1,
APOE, CCNA2, STAT1, MGST1, CSF1, NCF2, SLC2A4, ME1, JAK1, EIF4EBP1, RAF1, OLR1, PPARD, SNCA, PCK1, CXCR4, HSD11B1, FASN, TNFSF11, ID2, BECN1, TNFRSF11B, GPAM, ADM, CTSD,
TFAM, NOX1, APOB, BIRC2, CYP1A2, ADAMTS1, UCP1, CXCL12, ID1, GNAI2, ALDH2, ATF6, TXNIP, UCP3, GSTA4, CEBPB, LDHB, ABCB11, GPX3, SOD3, TGFB2, NR4A1, AVP, GADD45A, CAMK2A,
PDK4, HSPD1, RXRA, MAP3K5, BDNF, EDNRA, PLD1, IKBKB, MMP13, ERO1A, FGF21, GSTM2, CDH1, TNFSF10, MGLL, SDC2, PLAUR, CCL20, CALR, TGFBR2, HMGCS1, LHB, ATP2A2, PFKL, COX5A,
NT5E, SLC27A2, CPT1A, CASP6, C3, PKM, PRKCB, CD14, SMAD2, BID, APAF1, DDIT4, IGF1R, NFKB2, ACACA, GJA1, TNFRSF10B, NAMPT, CP, TXN, MAP1LC3B, HSP90AB1, ANGPTL4, PECAM1, MCL1,
MMP7, F2, CD68, CASP4, FLT1, TK1, PPP1R15A, INSIG1, NPY, STAR, GDNF, NQO1, MT2A, NFE2L1, CLDN1, SERPINH1, NR2F2, CRYAB, SGK1, TJP1, VDAC1, CYP1B1, PDGFA, PML, CX3CL1,
PIK3R1, COX4I1, CTSB, IGFBP1, MYH7, HTRA2, PRKAR2B, AGTR2, MKI67, SLC22A2, PDX1, EGLN3, VLDLR, ARG1, GSTM1, ATM, GCK, TIMP3, IGFBP2, GDF15, APOA1, IL5, ITGB1, ACE, GPX2,
ENDOG, RAMP2, HDAC1, ADRB1, KLF4, LIF, GSN, IL2RA, AGER, CGB3, CHUK, JAK2, PRKACA, SNAI1, HRAS, NR1H3, PRDX6, SDC4, EIF2S1, NDUFA5, ALDH1A1, CDKN1C, NTS, MBP, TOB1,
LSM6, PRLR, F2R, EDNRB, TRPV1, IGFBP3, NFKBIB, CPS1, CAPN2, BAK1, HMGCS2, FKBP5, GNAS, CDK4, CDK1, ABCA1, CALB1, MAOA, CBS, GPNMB, HSPA2, ANGPT1, IRS2, COL4A1, PRDX2,
IGFBP5, LOX, ENO1, CCNE1, G6PC1, PHGDH, CYC1, SLC22A4, PDK1, MAP2K6, HOMER1, COL2A1, HSPA9, MYBL2, PARK7, ATP5F1B, FABP3, GSTA2, PMAIP1, ACHE, CD44, PSMC6, LDHA, GSTP1, SPTAN1,
CEACAM1, H6PD, ACLY, DIABLO, ITGAV, VCAN, COL1A2, APEX1, HMGB2, GCG, CD86, DUSP6, UGT1A1, MAP2K2, ACSL1, ABCC4, OCLN, CRH, PRODH, BOK, DHRS3, ODC1, CYP2C9, FKBP4, SELL,
RETN, MSMO1, LGALS1, MT1A, ACADM, GFRA1, LITAF, ADRB2, CCL11, AHR, CSRP3, DGAT2, PHLDA1, INSR, SERPINA3, CYB5A, RYR2, ANGPT2, RPS6KA1, DRD1, GCH1, BGLAP, ASS1, HSP90B1, AQP1,
GLO1, ANKRD1, SOCS3, RAD50, BNIP3L, GRB10, HK2, CTSL, BMP2, ACSL5, CCKBR, FSHB, TMPO, AOC1, IRAK1, EP300, GAS6, E2F1, GADD45G, TRIB3, SNAI2, ACAN, PRL, LCN2, SPARC,
IL1R2, BTG2, PRKG1, CREBBP, NR1I3, MYLK, NDUFAB1, GABARAPL1, SLC12A1, TSC2, ACTB, HADH, PKLR, HP, SULT1A1, MAP1LC3A, ECH1, CASP2, BACE1, OGDH, INSIG2, CDC42, SCARB1, SLC7A5, ITGA2,
MCM5, FST, ESR1, S1PR1, FABP5, FOSL1, CA2, TPI1, CDH5, HSP90AA1, HSD11B2, RBL1, ACACB, GPD2, RHOA, GHR, ENC1, TRAP1, ADIPOR2, VASP, TGFA, S100A6, HNRNPDL, HNF4A, CKB,
FTH1, TLR2, TGM2, MDM2, ACAT1, EGR3, KEAP1, BCL2L11, BHLHE40, POMC, GH1, ITGA3, ORM1, MUC5AC, CREB3L3, ATF2, DNMT1, CCN1, UQCRC1, PDHB, ITGAM, NES, CD40LG, CCND3, CITED2,
IFRD1, SMPD1, SUV39H1, NRP1, WT1, HPGD, BCL10, AGR2, CYP3A5, LDLR, EIF2AK3, GATA4, BRCA1, HSPA1B, APLN, GPX4, HSPE1, RGS4, TSC22D1, FMO1, RHOB, TKT, ALPL, HMGB1, FGFR1,
ITGB2, FAH, CCR5, TUBB3, ELK1, CPT2, HSPB8, NDUFA13, CNN2, FBXO32, GAL, RELB, PDIA3, FOSB, CTH, MAP2, TMSB4X, PNRC1, SLC4A4, CAMK4, ALAD, TFF1, FADS1, CYP2C8, FMO2,
CALD1, ESPL1, SPHK1, SORT1, FYN, CFTR, SLC2A2, CYP2D6, IRF1, TUBA1A, VEGFC, MME, LEPR, PPL, KLF6, ACAA2, SLC22A7, PRNP, ARHGAP5, ACKR3, IDH3A, PLG, ABL1, HAVCR1, ARRB2,
GTSE1, JUND, AKR1D1, ACE2, TIMM17A, NDUFS4, RPS6, THBD, ACO1, IL7, GNB1, CACNA1H, RFC2, VEGFB, NRN1, NDUFA3, HADHB, PGF, ACTG2, ALDH7A1, HSPH1, MCM4, FGF1, PMP22, PC,
PLA2G4A, RGS2, SLC22A3, PSAT1, PDCD4, MT3, CYP7A1, ALDH3A1, ACADL, SFTPB, SERPINF1, ATP1B1, PTGES, CXCL9, ITGB3, PIK3CA, PIM1, IL3, PLK3, HSD17B7, S100A1, EPHX2, FADD, IL13, HIPK2,
NOL3, PTMA, PPP2CA, NDUFB7, MYL2, MAP2K3, BCL3, SERPINE2, ANXA5, CYP27A1, THRSP, CDC25B, GSTK1, TXN2, HMOX2, CD151, ACOT7, LIN7C, NDUFA10, PLK2, COL6A3, RASD1, SREBF2, SCP2, EHHADH,
S100A4, KDM3A, ETFDH, IER3, MMP10, NEFH, RICTOR, ELOVL6, GAD1, NPR1, BCR, MDH1, NRCAM, SRXN1, IGF2, KRT8, G0S2, ANXA1, CCNB2, DECR1, FHL2, TNFRSF1B, ACOX1, RORC, GYS1,
NDUFB4, LRPPRC, VNN1, LPIN1, FTL, LSS, B2M, PRIM2, VCL, NEK2, CHEK2, GSTT1, GSTA3, POU5F1, POLR2F, MLYCD, STRIP2, UQCRC2, PINK1, FDX1, SLC10A2, ETFA, AK3, GYS2, FDPS,
ACSL3, CYP2B6, MCM7, APOC3, CLDN4, ZWINT, GRIN2A, DIO2, SLC22A1, PPP2CB, PPIB, PLD2, GOT1, ASPM, ATP5F1A, NRF1, LBP, SLC25A24, UFM1, PGK1, CNR1, GCLM, KLF2, CTF1, GSK3A,
YWHAH, ACAA1, DRD2, AURKB, INHBA, ADA, FBN1, EIF5, ACP5, MAP1A, ETFB, ARPP21, F3, SLC16A1, ALAS1, ERRFI1, SESN1, AKR1B1, SLC22A8, ANKRD37, MBL2, CDK5, SERINC3, CAV2, DDB2,
AQP9, PON1, SLC25A19, EFNA1, EREG, MYL9, SLC22A6, RBPMS, KCNJ8, GSTM3, MGMT, ATP1B3, DHFR, SQLE, TOMM70, MYADM, NME1, GRIA1, PFKFB3, EGR2, ADORA1, CENPF, FOXQ1, TRAF6, TF,
NDUFB8, BDKRB2, KLF5, SOCS5, KL, EPOR, HDAC2, SLC2A14, TBCA, ADRB3, CD9, PSMB2, PEX11A, BCL2L2, RFC4, ADRA1A, HAMP, CYP8B1, DNMT3B, CPT1B, PLCG1, AKR1C3, FOSL2, KCNH2, SQSTM1,
HSD17B10, AR, PKP4, SYT9, ADRA1D, ATG5, TUBA4A, CKS2, GATA3, NR1I2, NFIL3, P4HA1, RUNX2, CALM1, MTUS1, TGFBR1, TNFAIP3, TIMM23, PDK3, DLG4, EIF2B4, IDH1, GRN, ORM2, C5,
GRB2, PENK, RAD51, ABCG2, MARCKS, CEP63, ABCB6, HAO1, LPCAT3, FBLN1, PRKAA2, GUCY1B1, FKBP1A, EEF1G, PDZK1, LTF, SCNN1A, UCHL1, CYP19A1, BBC3, ANXA2, NR3C2, GAP43, HSD17B4, PRKN,
PRIM1, CLK1, ANLN, PAWR, NDUFB2, CDCA7L, AIFM2, GRM5, DNAJA1
